TG(20:3(5Z,8Z,11Z)/22:2(13Z,16Z)/24:1(15Z))
Homo sapiens, Harmonizome dataset HMDB Metabolites of Enzymes

Link: http://www.hmdb.ca/metabolites/HMDB51231
Set type: metabolite
Association: protein-metabolite associations by manual literature curation
Measurement: association by literature curation

Genes (34):
- APOA1 (apolipoprotein A1)
- APOA4 (apolipoprotein A4)
- APOA5 (apolipoprotein A5)
- APOB (apolipoprotein B)
- APOC3 (apolipoprotein C3)
- APOE (apolipoprotein E)
- CD36 (CD36 molecule (CD36 blood group))
- CEL (carboxyl ester lipase)
- CES1 (carboxylesterase 1)
- CETP (cholesteryl ester transfer protein)
- CPT1A (carnitine palmitoyltransferase 1A)
- CPT1B (carnitine palmitoyltransferase 1B)
- CPT2 (carnitine palmitoyltransferase 2)
- DGAT1 (diacylglycerol O-acyltransferase 1)
- DGAT2 (diacylglycerol O-acyltransferase 2)
- LIPA (lipase A, lysosomal acid type)
- LIPC (lipase C, hepatic type)
- LIPE (lipase E, hormone sensitive type)
- LIPF (lipase F, gastric type)
- LIPG (lipase G, endothelial type)
- LPL (lipoprotein lipase)
- MGLL (monoglyceride lipase)
- MOGAT1 (monoacylglycerol O-acyltransferase 1)
- MOGAT2 (monoacylglycerol O-acyltransferase 2)
- MOGAT3 (monoacylglycerol O-acyltransferase 3)
- MTTP (microsomal triglyceride transfer protein)
- P4HB (prolyl 4-hydroxylase subunit beta)
- PLB1 (phospholipase B1)
- PNLIP (pancreatic lipase)
- PNLIPRP1 (pancreatic lipase related protein 1)
- PNLIPRP2 (pancreatic lipase related protein 2 (gene/pseudogene))
- PNPLA3 (patatin like domain 3, 1-acylglycerol-3-phosphate O-acyltransferase)
- PNPLA4 (patatin like domain 4, phospholipase and triacylglycerol lipase)
- SLC27A1 (solute carrier family 27 member 1)
